Organism: Xenopus laevis
Source: Alliance of Genome Resources disease annotations
Evidence codes: IEA electronic annotation

Associated genes (2):
- hcrt.S (hypocretin (orexin) neuropeptide precursor S homeolog): marker via orthology, IEA based on HCRT (Hsa)
- hcrt.L (hypocretin (orexin) neuropeptide precursor L homeolog): marker via orthology, IEA based on HCRT (Hsa)

Further genes annotated to more specific terms (2):
cyfip1.L cyfip1.S

Disease: Prader-Willi syndrome
A chromosomal disease that is characterized by weak muscle tone, feeding difficulties, poor growth, and delayed development. Beginning in childhood, affected individuals develop an insatiable appetite, which leads to chronic overeating and obesity.
Identifier: DOID:11983
Synonyms: Labhart Willi Prader Fanconi syndrome; Labhart Willi Syndrome; Prader Labhart Willi Syndrome; PWS; Royer's Syndrome; Royers Syndrome
Parent terms: is a chromosomal disease; is a intellectual disability; is a syndrome; is a Multiple Abnormalities; is a obesity
Child terms with annotated genes: Schaaf-Yang syndrome (2)
